Gene list: Primary tubular proximal acidosis
Species: Homo sapiens
Database: Enrichr library Rare Diseases AutoRIF ARCHS4 Predictions
Set type: genes associated with a disease
Resource: https://amp.pharm.mssm.edu/geneshot/

Genes (200):
A2M ABCC3 ACOX1 ACVR1B ADH1C ADH6 AGT ALDH4A1 ANO6 ANXA4 AP1M2 APOC1 APOE ARHGAP18 ARHGEF10L ARHGEF16 ASGR2 ATP11A ATRN B3GNT3 BAIAP2L1 BICDL2 C1QB C1QC C2
C2orf72 C4A C4B C6orf132 CAPN1 CAPN5 CD68 CD9 CDC42BPG CDX1 CDX2 CEACAM1 CEBPA CFB CGN CGNL1 CH507-9B2.2 CHI3L1 CHMP4B CLDN10 CLDN23 CLDN4 CLDN7 CLMN CMTM4
CNNM4 CRYBG2 CSF1R CTDSPL CTNND1 CTSZ CXCL16 CYFIP1 CYP27A1 CYP2S1 DAB2 DNAJC15 DNMT3L DSC2 DSG2 EGF ELF3 ELMO3 EMILIN2 ENTPD5 EPB41L3 EPB41L4B EPCAM EPHX1 EPS8L2
ERBB3 ESRP2 F11R F2 FABP1 FCGBP FCGRT FLVCR2 FXYD3 GAA GATM GCM2 GJB1 GM2A GPX2 HGD HIC2 HNF4A HNMT HSD11B2 IL13RA1 IPMK ITPR2 KCNJ1 KCNJ16
KCTD12 KIF13B KLF5 KNG1 KRTCAP3 LAD1 LAMP1 LARGE2 LGALS4 LHFPL2 LSR MAFF MAVS MERTK MFAP3L MGAT1 MINK1 MST1 MST1L MYH14 MYO5B MYO7A NHSL3 NPL NR1H4
NR1I2 OR10AD1 P2RY12 PACSIN2 PAH PALM3 PAX1 PCDH1 PCK1 PCSK6 PKHD1 PKP3 PLEKHG6 PLXDC2 PLXNB2 PRSS8 PTGES RAB17 RAB20 RAB25 RARRES2 RASSF4 RBBP8NL RBM47 RHOU
RNPEP RXRA S100A14 SCNN1A SELENOP SEMA4G SERINC2 SERPINF2 SLC12A1 SLC12A3 SLC17A4 SLC17A5 SLC26A3 SLC28A3 SLC31A1 SLC36A1 SLC7A7 SLCO2B1 SP6 SPINT1 ST14 STAB1 STEAP3 STK24 TFCP2L1
TJP2 TJP3 TMBIM1 TMEM127 TMEM139 TMEM37 TMEM51 TMEM54 TMIGD3 TMT1A TPCN1 TREM2 TSPAN8 TST UGT1A10 UGT2B7 VDR VPS37C VSIG2 VWA1 XAGE3 YAP1 ZBED10P ZNF511-PRAP1 ZNRF2
